negative regulation of ovarian follicle development
Rattus norvegicus, Gene Ontology annotations

Any process that stops, prevents or reduces the frequency, rate or extent of ovarian follicle development.

Identifier: GO:2000355
Parent terms: is a negative regulation of developmental process; is a regulation of ovarian follicle development
Regulates: negatively regulates ovarian follicle development
Aspect: biological process
Evidence codes: IDA direct assay; IEA electronic annotation; ISO sequence orthology; ISS sequence or structural similarity

Genes annotated directly (2):
- Hyal3 (hyaluronidase 3): involved in, ISS; ISO
- Amh (anti-Mullerian hormone): involved in, IDA PMID:16720622; IEA; ISO
